Disease: hypermanganesemia with dystonia 2
Species: Homo sapiens
Database: GenCC gene-disease validity submissions
Identifier: MONDO:0014864

Genes (1):
- SLC39A14 (solute carrier family 39 member 14): strong (autosomal recessive, Labcorp Genetics (formerly Invitae)) PMID:27231142 PMID:27431290; supportive (autosomal recessive, Orphanet) PMID:27231142 PMID:29382362; strong (autosomal recessive, PanelApp Australia) PMID:27231142 PMID:29685658; definitive (autosomal recessive, G2P) PMID:27231142 PMID:36138644
